Organism: Homo sapiens
Source: Harmonizome dataset Allen Brain Atlas Prenatal Human Brain Tissue Gene Expression Profiles
Set type: tissue
Association: gene-tissue associations by differential expression of gene across tissues
Measurement: gene expression by microarray

High expression (1640):
ZNF605, AIRIM, SLC38A9, KRIT1, LOC653602, IL36R, RBMXL2, MORC3, WDFY3, CHAT, CCDC166, AGPAT1, TGM6, OR51I2, SLC35E4, R3HDML, SENP7, SPAG9, AFF1, LRRC61, SOWAHB, PNMA1, UGT1A9, HLCS, PCDHB15,
PTGDR2, BDNF-AS, PCDHGC3, ACTL6A, JADE1, OR1I1, TBC1D22A-AS1, TXNDC16, MOB1B, RAB40AL, LRP8, CXCR2, ZNF135, PPP1R12C, ADCY6, MTMR1, LOC729915, CCDC186, KCNH1, BAZ2B, ASPH, GOLGA8A, DDX55, CDC42EP3, DMRTB1,
ANTXR1, CBY3, ZNF664, DHRS4L1, BLTP1, VPS13B, RBM27, HNRNPU, CRNN, RNF19A, DENND11, TARDBP, WDR86, CNEP1R1, FAM111B, LOC644083, RAD52, ZNF699, PGAP1, PLA2G6, SLCO4C1, KLHL24, TUT7, RLF, CARD18,
PARP11, PHF20L1, ARL5B, TOR1AIP1, PDCL, PAFAH1B1, ZXDC, OR51S1, METTL16, SORBS2, ALG11, DNASE2B, MARVELD1, IFNA16, S100P, THSD4, WTAP, QSER1, CNR1, ZNF140, ZNF292, RAB21, ZNF607, CORO1C, PTK2,
ARID2, INSIG2, ZNF280D, GMCL1, CLEC1B, ZNF180, SETD7, GML, ACVR2B, OGA, GOLPH3, ZC3H8, DUBR, YAP1, PPP1R17, KIF13A, UNC5D, NFKB2, SLC5A1, TNKS2, MED13, ZNF610, FOXN3, CDC23, PGAP3,
ATAD5, ZKSCAN7, HSD17B11, ZNF37A, CEP57L1, HECTD2, NEUROD4, PPP4R1L, BRIP1, LOC114224, CDIN1, SPATA19, MTX3, ZNF286A, DPY19L1, ACSM1, AASDH, STARD7, TIA1, PROSER1, TLK2, FMR1, TRIAP1, LOC100131315, MCMDC2,
HCAR2, SLC35F6, HSD17B7P2, HBS1L, LMOD2, UGT3A1, LOC284441, LOC729409, P2RY11, WNT6, EPM2AIP1, ZNF182, EIF3A, VEZF1, CCDC14, CEP97, ZDHHC17, SEC22B, PRKDC, GAS2, PRPF38B, ENAH, LGR5, PNISR, RALGAPA1,
CCDC77, ATP6V1G3, USP13, WARS2, GP1BA, ARSJ, LY6G6E, CCNT2, NKTR, NOL8, VCF1, NOM1, OOEP, RASGEF1B, MIB1, RBAK, ROBO2, FANCF, TRIP12, PAG1, DOCK11, PHF6, MARCKS, PPM1A, BCLAF1,
YIPF7, OXSR1, RPS20, WDR36, CEP70, SLF2, KIF5B, PPP2R1B, ZNF451, KLF9, SF3B1, RMP64, LUC7L3, LOC644852, ADNP, SETBP1, SDCBP, SLED1, RASGRP1, YTHDC2, LTK, AFF4, IQCF2, CASC15, OVOL3,
QRSL1, TASOR2, ABHD17B, ASAP2, ZNF599, TFCP2, UHMK1, NAF1, ZNF404, MLLT3, LOC729603, MTF2, RAB12, GJC1, CARF, HIVEP1, THUMPD2, C18orf54, SP4, DND1P2, VPS4B, ABCB1, SMG1, ICE2, FEM1C,
LINC00654, TESPA1, LRCOL1, SEC63, GRXCR2, HNRNPR, ZNF624, RNF111, ZNF619, SRRM1, EPB41L5, GATA5, ZNF75D, CA12, PRR11, RANBP6, GPR137C, LINC00938, CNOT12, C7orf33, DPPA5, SSR1, NUP155, CTR9, ZNF268,
ZIK1, EPC2, SHPRH, SLC38A2, PIK3C3, ARID4B, IRGC, YTHDF2, SPACA6, UBXN4, PLAC1, C2CD5, MBTPS1, ZP2, POLR3F, LOC100131510, TCP11, PREX1, CARNS1, LRRC58, ZNF334, NPL, RBBP6, PGRMC2, OPN3,
TP53INP1, VPS37A, CRTC3, C12orf42, RNGTT, SUZ12, NSL1, WIPF3, SCAF11, MED20, ZBTB44, TTC14, TRMT2B, RNASEL, NSD3, FNBP1, KBTBD3, PER2, IPO8, RBM25, KIF27, MNX1, APPL2, IGF2BP3, ZNF83,
UBA6, NKX3-2, PEAK1, PARN, DNMT3B, UNC5CL, ZNF568, SP1, LRP6, MALAT1, LRRC19, ANKRD10, DIAPH3, MTDH, CBLL1, MIR99AHG, SLC33A1, NEDD4, MAGOHB, GRWD1, IKBKB, CCL18, POGZ, MARCHF7, DMRTA1,
METTL14, RNF180, CEP44, DCLRE1C, ZNF227, RANBP2, SPTLC1, PPBPP2, SMC1A, LOC727916, ERI2, CEP128, ASAP1-IT1, LINC00545, GAPDHS, TMPO, HMBOX1, MGC16142, RMI1, CREBZF, UGGT2, MAP2, LY6G6D, CYB5R4, PRPF39,
YLPM1, MRPL42, RCOR1, FBXO3, PPFIA2, LINC01521, KBTBD12, KCTD9P6, CLLU1-AS1, KRABD1, AZI2, MAP4K5, CHRNB4, SSTR2, ZNF543, UFL1, PECR, CCNG2, SGO2, NUCKS1, CENPC, DDX3X, WSB1, MMUT, IL20RB,
CCDC88C, CDH20, OTUD4, SPINK8, MYH10, NIPBL, ATG2B, APLF, NKAIN3, RNASE10, CSRNP1, CEP83-DT, CCAR1, WDFY3-AS2, ATAD2B, TTLL5, PPFIA1, BMS1P1, TCAIM, RPS6KB1, SMCHD1, VCPIP1, GPR171, PPP1CC, ZSCAN20,
SMURF2, CWC22, STXBP4, KRTAP3-1, XPO1, HNRNPLL, TNP2, NHLRC3, NPCDR1, ZNF189, RHEX, NUDT21, SRSF11, TMPPE, CUL4B, OR9Q1, PABIR3, AKAP11, GOLGA8EP, H2BC21, ZDHHC15, MLLT10, PSIP1, STX2, ACSS2,
ZNF184, ZNF655, PUDP, PCMTD2, PCNP, TMEM209, HNRNPDL, CDC7, NFYB, ANGEL2, NEK9, RSPRY1, LINC-PINT, LSM12, PBRM1, MPHOSPH9, ATOSA, CDCA2, OR10A2, ZNF84, SLC1A2, ZSCAN18, TMEM87A, LCT, CCDC174,
GABPA, SREK1, LIAS, MIGA1, MARCHF6, MON2, MC3R, FBXO48, GPALPP1, CPSF7, OXTR, TMEM33, RGPD4, TBR1, EXOC5, SPRTN, NAA16, EPHA5, RBM14, RICTOR, NUP153, SMAD9, NUDT15, WDFY1, LIN9,
ZNF644, MFSD8, BTBD9, CLIC3, HAUS6, NUDT4, RBBP4, EIF1AY, RAB27A, ZNF235, PLAG1, ZNF518A, PAN3, FBXL21P, PWWP2A, TRIM13, CAND1, PRRC2C, DCAF17, STEEP1, CPLX3, SLU7, PDPR, CHD9, INTS6L,
NAP1L1, TRIM24, HSFY1, MCMBP, UBTD2, ZNF10, BNIP2, STAM, TXLNGY, BDP1, PAXBP1, HPS5, PPIL4, MTCL1, IGFBPL1, HBP1, FAM76B, CNTLN, EIF3M, CEP78, ASB3, TAF2, PIGM, CAMSAP1, MEX3B,
TRAPPC13, RHAG, CDKN2B, TCF12, MTARC2, CASD1, BRWD3, KASH5, SPRR3, SKIC3, ZNF217, ATF7IP, TMEM132B, LIPT1, USP3, TASOR, BAZ1A, TFDP1, POLG2, ZMAT1, TRIM69, VHL, CATSPER3, ZNF253, GULP1,
CPA3, SP3, WFDC21P, SUCO, IGDCC3, YIPF6, MTREX, COL4A5, MAP3K7, B3GALNT2, IFIT3, GUF1, ORC2, FANCM, SMG1P7, CCNT1, LARP7, RTRAF, MRPS10, H3C1, MYEF2, RBM39, TOPORS, KCNH7, RGS18,
PPP1R12A, AFG2A, SYNE3, LOC100287728, KYAT3, HAUS3, OR2T2, CHI3L2, EMSY, MATR3, AHSA2P, ARHGAP21, RAB5A, TENT4A, TADA2A, TRAPPC3L, ADGRL4, PPM1D, ZBED5, LMBRD2, PHIP, TMEM245, CDKN1B, MYBL1, FHIP2A,
GSTCD, PPM1B, TMEM164, MKLN1, SFPQ, CHD1, NAB1, KIN, SNRPEP4, RFX7, KIF14, CECR2, A4GNT, KRT17P5, NPHP3, DIP2B, ALMS1, MCM8, DENND5B, PELI1, ZNF845, STAG1, UVSSA, ZMYM1, RAP2C,
SCAF8, PAPOLA, PRPF40A, IQGAP1, USO1, ZNF516, ASPRV1, CCDC150, URB2, ATP7A, FIGNL1, ODR4, DAPK1, CEP162, F2RL3, MKRN2, SERINC5, MPP4, HELLS, SLAIN2, PPAT, RFWD3, ZNF12, NUDT9P1, RPL23,
FASN, ARHGAP5, KHDRBS1, RSRC1, TIGD6, BAK1, CRMA, IFT80, EGF, SEPTIN14, BPTF, ZNF567, EPHA3, PLCB4, MIPOL1, CCDC152, UBR7, SNAPC3, CEP290, SYNCRIP, RPS7, NSMAF, GAB1, PTPN12, GUSBP11,
TTC39B, CAPN13, ASXL1, HSPA14, KBTBD2, XRN1, PUM2, ETNK1, SHQ1, RECK, CLCN6, ZBTB35, HGSNAT, DCLRE1A, SIRT1, PKD2, HIPK1, DUSP19, ZNF615, PIGA, LINC02249, RIOK2, ANP32E, ZNF93, NPAT,
THBS2, CWF19L2, GCNA, KIFBP, TRIR, TAOK1, AGAP9, POT1, ASXL3, MGC27382, METAP2, H3P6, USP37, MROH5, RIF1, GPATCH8, ZC3H11A, MED14, MESD, DDX19A, UBR1, DEPDC1, ATP6V1G1, ARRDC3, MBTD1,
ADAMTSL5, IRAK4, ASF1A, LATS1, NUFIP1, UPF3A, BAALC-AS2, TMED10, SIPA1L2, PCNX1, ZFP62, MIS18BP1, TACR1, ZNF547, LIMD1, JKAMP, ELOA, ZNF45, ERCC4, KCNK13, GPSM2, SAPCD1, RAD21, RASA2, CELF2,
ITCH, DIS3, MRC2, CARD8, CILP2, STK4, PPP6C, ARAP3, NUP107, ARK2N, NUDT4B, TRMT1L, AKAP10, ETS1, SELP, TOP1P2, LBR, ALG10, CHRDL1, SAFB, CEP350, PLEKHG4B, NFYC-AS1, USP47, FAM124B,
ACSM3, SASS6, CBR4, CDC27, LCA5, ZNF397, PRND, CFAP58, LAMC1, PARGP1, LINC00312, RINT1, USP1, MEX3C, POGLUT2, DNAJC28, EIF1AX, BACH1, KCTD9, KDM7A, HSPA13, HCFC2, TAF1A, SYNPO2L, ATP11B,
RAD17, PIK3IP1, SH2B1, SPAST, NXF5, FIRRM, WBP4, DCAF16, EXOSC9, ZNF14, NSMCE4A, NOL9, DDX6, LYPD6, SENP5, PF4, ITGB1, WAPL, NBR1, LSP1, LDLRAD4, ZNF280C, LNPEP, FXR1, SENP6,
CREB5, TBC1D15, TEX2, SRSF10, ZFC3H1, NAALADL2, GOLGA4, ATAD1, STX19, CEP152, UTY, TIAL1, UHRF2, AIDA, LOC100133299, STK38L, ZFP69B, NCK1, ASB7, CLEC2D, EMC3-AS1, ANKRD20A11P, LINC00687, TDP2, SMC3,
ERCC6L2, CENPE, ZNF333, KDM3B, PCED1B, NANP, PGGT1B, GTF2H3, DCUN1D4, TET1, GCA, WDHD1, SMAD5, ALG1L1P, DBF4, SAMD4A, TMEM237, RBCK1, TADA1, RIOX2, SUMF1, DEFB104A, FRYL, ANKS6, U2SURP,
RO60, HMSD, RBM28, CCL19, DEPDC7, ZBTB10, RAB8B, NUFIP2, NOC3L, SLC2A5, SULT1B1, PLCB1, CHM, GABPB1-AS1, FAM91A1, NUDT19, MED23, CCDC93, H2AC11, NKAP, PRDM16, FAM221A, TEAD1, RNF2, TFAM,
DCANP1, LOC100129484, RAD23B, FBXO38, ABI2, KLF17P1, FOXE1, AKIRIN2, ATP6V0A2, SMYD4, ABCC9, GRAMD1C, PMS1, CALD1, RNF17, PHLDB2, SLC4A10, TRRAP, OFD1, ZFP14, UBA7, MRPL49, GPCPD1, NEMP1, ZNF177,
ZNF35, SELENOP, ZNF234, AMY1B, ATP8B1, SEPHS1P1, DISP3, PHLDA1, DMAC2L, LCOR, TOGARAM1, HIP1, LEPR, SDAD1, HACE1, ZNF420, SUPT16H, ZNF343, JMY, NAPEPLD, CTPS2, CLK1, SAMD4B, DUSP10, CCPG1,
LOC653653, PSORS1C1, CNOT6, NFE2L2, MIA3, ACTL7B, ACKR2, FAM3D, PHF3, FAM53A, CHIC1, SCN8A, POC1B, LMX1B, NID1, SLC39A9, LALBA, RAD54B, BMI1, RUMY4, LINC01089, MTRF1, MPO, ZBTB8A, PPIP5K2,
ANKIB1, TTC32, THAP9, ZFYVE16, RASGRP3, LTN1, MIS12, HOOK3, SON, QTRT2, XKR7, CLDN6, ECT2, METTL15, ZNF764, NDC1, BEND7, CNGA3, HLTF, MSH2, CBFB, LDHB, DDX52, WASHC4, RAB3GAP2,
STRN, UBA2, BIRC2, LARP1B, BAGE4, CHRND, CDYL, ANO5, SSTR5, GANAB, SIGLEC6, ARHGAP12, WDFY2, BTBD7, TRIM61, ISM2, ZNF22, BNIP3L, NHSL2, HHLA1, HELZ, DMTF1, KLHL27, ZDHHC21, FLJ33534,
POLK, CCDC50, AKT3, C6orf120, ACOXL, MPDZ, MAT2A, LINC00652, TTC21B, SLC9B1, BTAF1, PCMTD1, KDM6A, DPY19L2P2, FN1, PARVB, ZKSCAN5, SCYL3, KLHL7, NAPSB, NAT1, ZNF572, LOC728613, MYL11, ZNF561,
CPNE3, PPP4R3A, WDR89, SLC26A2, CFAP418, PCM1, SMPD3, WDR5B, MACF1, TRIM17, G3BP1, ITGA2B, TGFB1, TMEM263, PF4V1, LOC100506282, TTBK2, LRRC70, PURG, TAF1B, PDE1C, ZNF532, SMIM15, ATG4C, RNF149,
GPR39, ALG10B, MPZL2, H1-1, ZNF839, RNA28S5, USP33, SERPINE1, ZNF525, THAP6, ETFDH, GPR146, EFCAB5, APIP, SRSF7, PRAG1, KRTAP23-1, SLCO1C1, MTARC1, MEGF10, ZNF266, THADA, GOLIM4, ZNF586, BTNL2,
DEK, TYW3, ARGLU1, PATL2, WEE2-AS1, IER3IP1, ZNF318, MZB1, LOC286359, MTRR, EXOSC3, GPATCH11, KMT2C, TCF4, PRY2, CCDC144A, PARD3B, SLC39A4, DPM1, RBM22, SLC39A2, IFT56, SNX31, PLCL1, ADPGK,
CLK4, EIF3E, KIR3DL3, TSC22D2, PLEKHO2, ZNF248, DKC1, LIG3, ABHD18, ERO1B, RESF1, ENY2, HUWE1, CHRNA3, ZBTB2, RALGAPA2, LOC100130357, SEC24A, PPP2R5E, SLK, SNTB2, RBM43, MAPRE1, USP15, RANBP3,
TMEM87B, ADGRA3, LDAH, PGBD1, DSTYK, MMP16, MBOAT1, BTN2A3P, TMEM236, ABCD3, MED17, HIBCH, CLMB, SNRPE, SFXN1, VTI1A, FPGT, ZSCAN12P1, SYNRG, MMS22L, LINC00467, RAPGEF3, METTL25, SLC60A2, CDK19,
SRSF3, MRE11, RDX, PABIR2, CHCHD7, SORD, MND1, SAXO5, WAC, ABCB7, BTN2A1, LOC100131360, APOBEC3G, ZNF660, NNT, F2RL2, UBR5, THAP12, ZBTB14, NCBP1, CEP20, TMEM18, GPBP1, ADAMTS7P3, PRDX1,
TFAMP1, PIGH, DCBLD2, TNRC6A, HNRNPA3, CDKN1A, POLQ, SIM1, FZD3, CD164, MRPL47, BMS1P20, TNPO1, C4orf46, THUMPD1, ALDH3B2, CELSR1, ERGIC2, ACTR8, SF1, ERICH6, UBE3A, RBM47, SYNE2, SPAG16,
TMSB4X, CASP10, LPGAT1, CACUL1, ZNF816, MMP13, VANGL2, KRTAP9-4, NCAPG2, LOC100131532, NPC1L1, TMTC2, LSM8, NXF2, ZNF41, KIAA1614, MAPK1IP1L, GPR50-AS1, RBM15, GTF2H2B, KALRN, HMGB1, SLC16A9, MFAP3L, PPP1CB,
BNC1, PRKD3, GTF2E1, TNFSF10, SEPSECS, CBX3, OR8G1, MICU2, TAF1, TWSG1, LIMA1, PPP6R3, HESX1, TMA16, NOXO1, TMTC3, SUMO2, ACBD7, SEPTIN11, ZNF354C, GNMT, ZNF80, MOSPD1, RYK, CC2D2A,
HCRT, HNRNPA3P1, FASTKD2, TMEM174, ATE1, GLYCTK, DCDC2, CUX2, ZNF585B, TNMD, SRSF4, MAD2L1, AK4, FNBP1L, RAPGEF4, PTBP2, EP400P1, FNBP4, GPR107, FAM228A, ZBED4, SEMA3G, DIDO1, STAG2, TMEM41B,
GLI2, COPB1, KNTC1, UBASH3B, RPL39, KIAA1755, PCDHGB7, ZNF654, LOX, TCERG1, NFIC, ZNF491, CEP63, EAF1, TRIM59, CXorf38, C9orf85, KCNMB3, CCDC97, RBM12, C5orf34, TAF4, SARNP, UTP14A, TMEM128,
STK3, SAMD13, BKGD, HYCC1, ARAP2, DYNC1I2, KIAA0825, MARCHF5, TOPBP1, BMPR1A, EEA1, TTC19, LRRFIP1, PSME4, SORBS1, GKAP1, WDR26, ZNF432, DLG1, PRR13, ITGB8, FBXW11, GMFB, CXCL12, LOC100289350,
SPTA1, CUL4A, STK38, PRKAA1, DHX40, PICSAR, NEDD4L, UBA5, ZNF501, SPTY2D1, UBE2T, DLEU7, NR2E1, AMY2A, ZNF704, APPBP2, GZMK, ZNF514, MAPKAPK2, IL36G, ZNF570, SKIL, C10orf88, NR1H4, CENPW,
GOLGA6C, ZNF222, RACGAP1, SLC35A2, ESCO1, GUSBP1, TPT1P4, L1CAM, BTG1, MTR, AHCTF1, EDN1, PHF20, ZNF718, ADGRL2, TRDMT1, NACAD, TRPM7, FANCI, SLC39A6, SLC30A7, TXLNG, CSNK1G3, PTGER1, LOC389765,
SMARCA5, EBLN2, UBR2, USP38, SOX4, MAP4K4, EXOC4, ZNF502, DUS4L, ZNF559, MBD2, IREB2, PPP2R3A, BARD1, DCAF13P3, CFAP47, MSRB3, CHKA, UGDH, LRRC66, PAIP2, LAT, TMX3, LINC00597, PRKX,
PDS5B, ZMYM2, WASHC2C, ICE1, FANCB, PIK3R2, GPATCH1, ESCO2, UQCRB, ZNF287, LYG1, TM9SF3, ERBIN, EGR4, STON1-GTF2A1L, SPG11, CLVS1, CHMP3, SZRD1, VPS54, KLHL42, STH, CEBPZ, TRIM38, LOC401098,
ADGRF5, GBP7, GNG11, AP1AR, HNRNPH1, ANAPC4, MRPS18C, PABPC1L, ZNF251, DCPH1, GALNT15, KMT2E, NEK3, CNOT6L, ERI1, VEZT, MBNL1, TNFRSF11A, H2AC6, PIGL, TMEM260, STAM2, PPWD1, EML6, RAB4A,
NUP54, ZNF81, SLC49A4, TAS2R10, SEPTIN10, CSE1L, ST3GAL6, ZNF254, CNOT8, MTHFD2L, TAPT1, KLF13, CMC1, CBX5, IL22RA1, SERTAD2, MCM10, ACOT11, TMED7, ZNF267, PSMA2, SLC30A6, TGM2, G2E3, CEP57,
C11orf58, ZNF101, ASPDH, S1PR1, CKAP2, BCL10, ZFAT, KIF1B, PKD2L2, RHOBTB2, SKA1, CUL5, ZNF350, GSAP, INHBB, MGME1, ITGA6, FBXO34, GFI1B, CD109, KLC2, ATG12, ZNF546, ZNF407, SMC6,
ATAD2, GIMAP7, NAA25, PRIM1, PYGO1, SUCLG2, OR9Q2, PAWR, P2RX5, NEDD1, COL11A1, SPIRE1, ADAM10, ZNF26, RRM1, ADSS2, SLC4A7, MDC1, KIAA0586, SLC4A5, MSANTD4, PRR34, CRLF3, TMEM168, ARMCX1,
ZW10, H2AC8, COL9A1, GMCL2, HK3, TUBGCP3, FAM13A, DCTN4, GNAI3, GPC6, CPSF6, ZNF688, MYO6, ZNF780B, BBS10, TEX101, ERAP2, PHKB, PRDM8, TRIM33, CLINT1, TRIM23, SETD2, TMEM39A, ZNF702P,
FOXO4, ZNF20, TMX1, MMADHC, LTBP3, AGPAT5, LRRCC1, BUB1, EOMES, ZBTB39, AP4E1, SLC25A32, DNAAF2, KIF11, TRIP11, GNRH1, HOXC6, CTIF, PKDREJ, PDK4, AGPAT4-IT1, SGTB, BTBD8, BAG4, RABL3,
SNX13, BLOC1S5, SLC35B3, SNRPG, ACAD11, MTMR4, LXN, PHAX, BMP2K, ATP11A, RB1CC1, ACADM, ANO6, LSM14A, SMIM10

Gene set: inner SZ in superolateral temporal cortex
